ZNF678 (Homo sapiens): relations recorded in curated interaction databases

ZNF678 interacts with CBX5 (IntAct/BioGRID) [PMID 27705803]; VIRMA (BioGRID) [PMID 29507755].